Organism: Caenorhabditis elegans
Source: WormEnrichr library GO Biological Process 2018
Set type: genes annotated to a Gene Ontology biological process

Genes (15):
- C04E12.5 (PAW domain-containing protein)
- ZK1053.7 (pseudo)
- F35F10.1 (PAW domain-containing protein)
- C04E12.4 (PAW domain-containing protein)
- gob-1 (Trehalose-phosphatase)
- otpl-2 (Otopetrin-2)
- W04G5.5 (PAW domain-containing protein)
- F09E5.3 (Putative deoxyribose-phosphate aldolase)
- png-1 (Peptide-N(4)-(N-acetyl-beta-glucosaminyl)asparagine amidase)
- C17B7.5 (PAW domain-containing protein)
- C33G3.4 (putative beta-mannosidase)
- Y50D4B.4 (PAW domain-containing protein)
- W04G5.4 (PAW domain-containing protein)
- txt-11 (PAW domain-containing protein)
- C17D12.3 (PAW domain-containing protein)

Gene list: carbohydrate derivative catabolic process (GO:1901136)
